Organism: Homo sapiens
Source: Harmonizome dataset GO Biological Process Annotations
Set type: biological process
Association: gene-biological process associations from curated gene annotations
Measurement: association by literature curation

Genes (10):
DLG5, EZR, FOXF1, LAMA1, PTK7, RAB10, RAP2A, SYNE4, TCF15, TP63

Gene list: polarized epithelial cell differentiation
The process in which a relatively unspecialized cell acquires specialized features of a polarized epithelial cell. The polarized epithelial cell can be any of the cells within an epithelium where the epithelial sheet is oriented with respect to the planar axis. (Gene Ontology, GO_0030859)
Link: http://amigo.geneontology.org/amigo/term/GO:0030859
